Organism: Homo sapiens
Source: Enrichr library lncHUB lncRNA Co-Expression
Set type: genes whose expression correlates most with the named gene across public RNA-seq samples
Resource: https://amp.pharm.mssm.edu/lnchub/

Genes (100):
HOMER2, ZNF813, ZNF350, SS18L2, KLK3, OAZ3, GATA2, RAB3B, TRPM4, DACT2, RPL3, TMPRSS2, ZNF761, NWD1, PNPLA7, PPP3CA, YIPF1, TMSB15A, CHRM1, HOXA10, NKX3-1, LRRC26, CPNE4, GLB1L2, PLPP1,
SOCS2, RDH11, ACP3, SGSM3, TRPV6, OSR2, NEFH, PGM5, KLK4, FAM174B, PLPP6, ARHGAP6, PDE9A, ZNF613, CUX2, TMEM121B, CREB3L4, RABEP2, STEAP2, MSMB, SLC30A4, PMEPA1, SLC44A4, PRAC2, ZNF615,
ANO7, CPLX3, ANTXR2, NANS, TRPM8, PICK1, SORD, ARFGAP3, PABPC1L2B, DHRS7, MTREX, CANT1, PABPC1L2A, LMAN1L, PRDM8, HERPUD1, SEC22C, STEAP1, RNF41, RPL13A, PRAC1, FAAH, NPDC1, FOLH1, TXNRD2,
PAK1IP1, FBXO25, SLC45A3, CWH43, SPDEF, PPM1H, RWDD2A, KIAA1210, ABCC4, TXNDC16, SYNE4, C19orf48P, HOXB13, RFPL2, GCNT2, PGM3, ARFIP2, NME4, MESP1, NAAA, SEC11C, CHRNA2, ERGIC1, CAB39L, HOXA11

Gene set: LINC02171
